Organism: Homo sapiens
Source: miEAA, GO Annotations indirect mature

microRNAs (87):
- hsa-let-7b-5p
- hsa-miR-1224-3p
- hsa-miR-1236-3p
- hsa-miR-1260a
- hsa-miR-1260b
- hsa-miR-1271-5p
- hsa-miR-1305
- hsa-miR-143-3p
- hsa-miR-181a-5p
- hsa-miR-181b-5p
- hsa-miR-181c-5p
- hsa-miR-181d-5p
- hsa-miR-183-5p
- hsa-miR-1909-3p
- hsa-miR-196a-5p
- hsa-miR-1972
- hsa-miR-205-5p
- hsa-miR-2276-5p
- hsa-miR-2681-3p
- hsa-miR-26b-5p
- hsa-miR-27a-3p
- hsa-miR-27b-3p
- hsa-miR-3124-3p
- hsa-miR-3151-5p
- hsa-miR-335-3p
- hsa-miR-335-5p
- hsa-miR-3611
- hsa-miR-3616-5p
- hsa-miR-3660
- hsa-miR-373-3p
- hsa-miR-374a-5p
- hsa-miR-374b-5p
- hsa-miR-375-3p
- hsa-miR-378a-5p
- hsa-miR-4262
- hsa-miR-4267
- hsa-miR-4270
- hsa-miR-4275
- hsa-miR-4433a-3p
- hsa-miR-4433b-5p
- hsa-miR-4441
- hsa-miR-4447
- hsa-miR-4450
- hsa-miR-4457
- hsa-miR-4469
- hsa-miR-4472
- hsa-miR-4496
- hsa-miR-4526
- hsa-miR-4768-3p
- hsa-miR-4770
- hsa-miR-4793-5p
- hsa-miR-4795-5p
- hsa-miR-491-5p
- hsa-miR-501-5p
- hsa-miR-513a-5p
- hsa-miR-526b-5p
- hsa-miR-532-3p
- hsa-miR-551b-5p
- hsa-miR-5684
- hsa-miR-573
- hsa-miR-595
- hsa-miR-604
- hsa-miR-6077
- hsa-miR-6088
- hsa-miR-642a-5p
- hsa-miR-647
- hsa-miR-6511a-3p
- hsa-miR-6511b-3p
- hsa-miR-670-3p
- hsa-miR-6722-3p
- hsa-miR-6742-5p
- hsa-miR-6750-3p
- hsa-miR-6754-5p
- hsa-miR-6780a-3p
- hsa-miR-6796-5p
- hsa-miR-6857-5p
- hsa-miR-6881-3p
- hsa-miR-6892-3p
- hsa-miR-7-5p
- hsa-miR-7111-3p
- hsa-miR-766-5p
- hsa-miR-8064
- hsa-miR-877-3p
- hsa-miR-889-5p
- hsa-miR-93-3p
- hsa-miR-96-3p
- hsa-miR-96-5p

microRNA set: ATP transmembrane transporter activity (GO:0005347)
